Gene list: ileal neoplasm
Species: Homo sapiens
Database: Harmonizome dataset DISEASES Text-mining Gene-Disease Association Evidence Scores
Set type: disease
Association: gene-disease associations from automated text-mining of biomedical literature
Measurement: association by text-mining

Genes (12):
IGHV1-2 CALD1 TIA1 CD5 GZMB PDGFRA SST GFAP CD79A GAST NCAM1 ENO2
